UBC13-MMS2 complex
Macaca mulatta, Gene Ontology annotations

A heterodimeric ubiquitin conjugating enzyme complex that catalyzes assembly of K63-linked polyubiquitin chains. In Saccharomyces cerevisiae, the complex comprises Ubc13p and Mms2p; in human it comprises UBE2N and UBE2V1/UBE2V2; and in plants UBC35/UBC36 and UEV1A/UEV1B/UEV1C/UEV1D-4.

Identifier: GO:0031372
Synonyms: BEN-UEV1A complex
Parent terms: is a ubiquitin conjugating enzyme complex
Aspect: cellular component
Evidence codes: IEA electronic annotation

Genes annotated directly (2):
- UBE2V2 (ubiquitin conjugating enzyme E2 V2): part of, IEA
- UBE2N (ubiquitin conjugating enzyme E2 N): part of, IEA
